# Switched memory B cell, Blood

Organism: Homo sapiens
Source: CellMarker 2.0
Tissue: Blood
Condition: normal

Marker genes (2):
- IgD: experiment (PMID 28929596)
- CD27 (CD27 molecule): experiment (PMID 28929596)

Cell Ontology: CL:0000972
Papers: Hypogammaglobulinemia in children: a warning sign to look deeply?. APMIS : acta pathologica, microbiologica, et immunologica Scandinavica 2017 (PMID 28929596)
